# PMC7349719 F6

Organism: Homo sapiens
Source: Enrichr library PFOCR Pathways 2023
Set type: genes read from a pathway figure of a published paper
Resource: https://pfocr.wikipathways.org/

Genes (9):
BAD, BCL2, BID, BIK, BMF, HRK, IGF1, IGF1R, MAK

Study: PMC7349719
